Organism: Homo sapiens
Source: CellMarker 2.0
Tissue: Bone marrow
Condition: normal

Marker genes (3):
- NT5E (5'-nucleotidase ecto): reported as CD73; experiment (PMID 27110541)
- THY1 (Thy-1 cell surface antigen): reported as CD90; experiment (PMID 27110541)
- vimentin: review (PMID 32485263)

Cell type: Mesenchymal cell, Bone marrow
Cell Ontology: CL:0008019
Papers: Human Bone Marrow Subpopulations Sustain Human Islet Function and Viability In vitro. British journal of medicine and medical research 2015 (PMID 27110541) | CD4 + and CD8 + cytotoxic T lymphocytes may induce mesenchymal cell apoptosis in IgG 8-related disease. The Journal of allergy and clinical immunology 2020 (PMID 32485263)
